Compound: PD083109
Species: Homo sapiens
Database: Probes & Drugs

Targets (4):
- CA1 (carbonic anhydrase 1): biochemical pActivity 6.55
- CA12 (carbonic anhydrase 12): biochemical pActivity 9.17
- CA2 (carbonic anhydrase 2): biochemical pActivity 8.07
- CA9 (carbonic anhydrase 9): biochemical pActivity 7.29
